# Prolonged ERK activation events

Organism: Homo sapiens
Source: Harmonizome dataset Reactome Pathways 2024
Set type: pathway
Association: protein-pathway associations from curated pathways
Measurement: association by literature curation

Genes (14):
BRAF, CRK, CRKL, FRS2, KIDINS220, MAP2K1, MAP2K2, MAPK1, MAPK3, NGF, NTRK1, RAP1A, RAPGEF1, YWHAB

Link: https://reactome.org/PathwayBrowser/#/R-HSA-169893
